Organism: Mus musculus
Source: Gene Ontology annotations
Aspect: molecular function
Evidence codes: IEA electronic annotation; ISO sequence orthology; ISS sequence or structural similarity

Genes annotated directly (2):
- Gpd1: enables, IEA; ISS
- Gpd1l: enables, ISS; ISO

GO term: glycerol-3-phosphate dehydrogenase (NAD+) activity
Catalysis of the reaction: NAD+ + sn-glycerol 3-phosphate = dihydroxyacetone phosphate + H+ + NADH.
Identifier: GO:0141152
Synonyms: alpha-glycerol phosphate dehydrogenase (NAD) activity; alpha-glycerophosphate dehydrogenase (NAD) activity; glycerol phosphate dehydrogenase (NAD) activity; glycerol-3-phosphate dehydrogenase (NAD) activity; glycerol-3-phosphate dehydrogenase [NAD+] activity; glycerophosphate dehydrogenase (NAD) activity
Parent terms: is a glycerol-3-phosphate dehydrogenase [NAD(P)+] activity
